Organism: Gallus gallus
Source: Gene Ontology annotations
Aspect: molecular function
Evidence codes: IEA electronic annotation

Genes annotated directly (2):
- SLC29A3 (solute carrier family 29 member 3): enables, IEA
- SLC29A1 (solute carrier family 29 member 1): enables, IEA

GO term: cytidine transmembrane transporter activity
Enables the transfer of cytidine, cytosine riboside, from one side of a membrane to the other.
Identifier: GO:0015212
Parent terms: is a pyrimidine nucleoside transmembrane transporter activity
